Organism: Homo sapiens
Source: HGNC gene groups

Members (16):
- CRABP1 (cellular retinoic acid binding protein 1)
- CRABP2 (cellular retinoic acid binding protein 2)
- FABP1
- FABP12
- FABP2
- FABP3
- FABP4
- FABP5
- FABP6
- FABP7
- FABP9
- PMP2 (peripheral myelin protein 2)
- RBP1 (retinol binding protein 1)
- RBP2 (retinol binding protein 2)
- RBP5 (retinol binding protein 5)
- RBP7 (retinol binding protein 7)

Gene group: Fatty acid binding protein family (FABP)
Identifier: HGNC group 550
Parent terms: subgroup of Calycin structural superfamily
